subcortical maternal complex
Macaca mulatta, Gene Ontology annotations

Comprised of at least NLRP5, OOEP, TLE6, and KHDC3/KHDC3L with evidence of additional SCMC-associated proteins that interact with one or multiple members of the core complex.

Identifier: GO:0106333
Parent terms: is a protein-containing complex
Aspect: cellular component
Evidence codes: IBA biological aspect of ancestor; IEA electronic annotation

Genes annotated directly (4):
- KHDC3L (KH domain containing 3 like, subcortical maternal complex member): part of, IEA
- OOEP (oocyte expressed protein): part of, IEA
- NLRP5 (NLR family pyrin domain containing 5): part of, IBA
- TLE6 (TLE family member 6, subcortical maternal complex member): part of, IEA
